Organism: Rattus norvegicus
Source: Alliance of Genome Resources disease annotations
Evidence codes: IEA electronic annotation

Associated genes (1):
- Cd4 (Cd4 molecule): implicated via orthology, IEA based on CD4 (Hsa)

Disease: immunodeficiency 79
A T cell deficiency characterized by childhood onset of recurrent and recalcitrant skin warts due to uncontrolled viral infection with human papillomavirus and absence of the CD4 antigen on T cells, monocytes, and dendritic cells that has material basis in homozygous or compound heterozygous mutation in CD4 on chromosome 12p13.
Identifier: DOID:0112277
Synonyms: IMD79
Parent terms: is a autosomal recessive disease; is a T cell deficiency
